FOXA2 (forkhead box A2)
Homo sapiens, ChEA3, ARCHS4 co-expression library

Content: the 300 genes whose expression follows the factor's most closely across public RNA-seq samples

Co-expressed genes (300):
DDC, MTATP8P2, LMX1A, EN2, NKX6-1, TMSB10, HES1, SHH, A1CF, CPE, PBX1, H4C3, STMN1, CMTM8, CNPY1, SCG5, TTR, RPL9, PCSK2, NBEAL1, NTN1, SSR4, GCG, STMN2, SLC30A8,
CHCHD3, DMRTA2, CXXC4, TUBA1C, BEX1, NCALD, KLF2P2, ARX, SLC51A, HNF4A, COX7A2, CHGB, TCEAL9, ERO1B, INSM1, SCGN, TM4SF4, ATP6V1G1, SCG2, UCN3, ETFB, CYSTM1, HSP90AA1, PCBD1, NAA20,
TMEM258, CYB5A, SUMO2, ASGR1, COA3, SRP14, FOXB1, CYP39A1, EPCAM, TMSB15B, F2, BEX5, SPON1, NDUFB3, PDX1, ASGR2, AMBP, SCG3, SIM1, SYT13, BEX3, SPATS2L, NKX2-2, MRPL33, TMSB15A,
HPN, MLXIPL, ROMO1, FOXP2, GPC3, DNAJC12, POU3F4, CRYZ, CELF4, NR0B2, HEPACAM2, RPL41, TMEM256, SMIM26, FOXA3, RNF128, PRDX4, PEMT, TSPAN6, PLCXD3, RBP1, UBL5, CADM1, GOLT1A, PHPT1,
EN1, SLC38A4, HK1, COX7A2L, RAB3B, NEUROD1, CCT6B, SERPIND1, ARFGEF3, ARMC10, SPC25, SYT4, ANKRD36BP1, HGD, TMEM14A, RFX6, ELAVL4, CCDC167, TREH, TOX3, EIF4H, CRLF1, FXYD2, RBP4, CFI,
SMLR1, F10, PTPRN2, AHSG, FLRT3, MSN, SEC11C, ISL1, MSANTD3-TMEFF1, NHLH2, NDUFA1, MTCO3P12, SERPINF2, HMGN2P4, ITIH2, SOX2, APOH, SERPINA1, ZC2HC1A, GPRC5C, TSPAN13, FGL1, EPHB2, EPB41L4B, RPH3AL,
VIL1, VTN, MT-ATP8, PROC, IGHD1-1, IGHD1-14, IGHD1-20, IGHD1-26, IGHD1-7, IGHD1OR15-1A, IGHD1OR15-1B, IGHD2-21, IGHD4-11, IGHD4-17, IGHD4-23, IGHD4-4, IGHD4OR15-4A, IGHD4OR15-4B, IGHD5-12, IGHD5-18, IGHD5-24, IGHD5-5, IGHD5OR15-5A, IGHD5OR15-5B, IGHD6-13,
IGHD6-19, IGHD6-25, IGHD6-6, IGHD7-27, IGHVIII-22-2, TRBD1, TRDD1, TRDD2, TRDD3, NMTRS-TGA3-1, TRIM60P10Y, CNTN4, ELOCP4, KRTAP5-14P, IGHD3OR15-3A, IGHD3OR15-3B, TSPY21P, SEM1, ELOCP13, HNF1A, H3-3A, RIN2, COMMD6, YWHAEP2, COL27A1,
ELAPOR1, RASA3, RPL31, TSPY16P, HSPE1, INS, DNAJC22, TBCA, KLB, FGFR4, SLC7A2, IGHD2OR15-2A, IGHD2OR15-2B, PPP1R9B, MTND3P3, NDUFA13, PTPRN, ELOCP9, PET100, SMARCA1, TLN1, PLA2G12B, PARM1, WNT4, NDUFS5,
MYO9B, AP2M1, RNASE4, PLCE1, ATP5MG, RAB35, GC, CDY8P, GAP43, ARSL, COX7B, KCNJ6, WIPF1, PSMB5, BEX2, SPINK1, TF, APOA2, C5, OCLN, MTND3P20, IMMP1L, APOM, MDK, COX17,
MTPN, MGST2, CFC1B, KCNK16, SYT7, ANG, TM4SF5, MAN1A1, HCLS1, PAH, MST1P2, PAK3, ARHGEF2, NDUFB4, SAMD5, CPM, AGT, WDR1, COXFA4, SNRPD2, QPCT, FGG, PTGR1, CKS2, CMC2,
COX6C, LAPTM5, MAP3K13, FXYD6-FXYD2, TMEM176B, IGKV2D-36, CD53, PFKFB2, HS6ST3, SH3BP5L, FFAR1, CSK, ABCC8, GATA6, PAX6, GTF2IP1, HERC2P5, SOX4, HERC2P8, CHGA, LCP1, USP5, CADPS, KCNAB2, PPP1R18
